Organism: Homo sapiens
Source: Gene Ontology annotations
Aspect: molecular function
Evidence codes: IBA biological aspect of ancestor; IEA electronic annotation; IPI physical interaction; ISS sequence or structural similarity

Genes annotated directly (5):
- PXN (paxillin): enables, IPI with NRP1 (part of integrin-mediated signaling pathway; part of neuropilin signaling pathway; occurs in endothelial cell) PMID:24863063
- SEMA3A (semaphorin 3A): enables, ISS; IBA
- VEGFA (vascular endothelial growth factor A): enables, IPI with NRP1 PMID:24401374; IPI with UniProtKB:P97333 PMID:24401374
- TAOK2 (TAO kinase 2): enables, IPI with UniProtKB:P97333 PMID:22683681; IEA
- ABL1 (ABL proto-oncogene 1, non-receptor tyrosine kinase): enables, IPI with NRP1 (part of integrin-mediated signaling pathway; part of neuropilin signaling pathway; occurs in endothelial cell) PMID:24863063; IEA

Genes annotated directly: enables, IBA (12):
- SEMA3B (semaphorin 3B)
- SEMA3C (semaphorin 3C)
- SEMA3D (semaphorin 3D)
- SEMA3E (semaphorin 3E)
- SEMA3F (semaphorin 3F)
- SEMA3G (semaphorin 3G)
- SEMA4A (semaphorin 4A)
- SEMA4B (semaphorin 4B)
- SEMA4C (semaphorin 4C)
- SEMA4D (semaphorin 4D)
- SEMA4F (ssemaphorin 4F)
- SEMA4G (semaphorin 4G)

Shown not to apply (1):
- SEMA7A (semaphorin 7A (JohnMiltonHagen blood group)): enables, IBA

GO term: neuropilin binding
Binding to a member of the neuropilin family.
Identifier: GO:0038191
Synonyms: neuropilin-binding; Nrp binding
Parent terms: is a signaling receptor binding
